Organism: Canis lupus familiaris
Source: Gene Ontology annotations
Aspect: biological process
Evidence codes: IEA electronic annotation

Genes annotated directly (1):
- ENPP4 (ectonucleotide pyrophosphatase/phosphodiesterase 4): involved in, IEA

Further genes annotated to more specific terms (5):
- MAPDA (N6-Methyl-AMP deaminase)
- XDH (xanthine dehydrogenase)
- PNP (purine nucleoside phosphorylase)
- ADA (adenosine deaminase)
- URAD (ureidoimidazoline (2-oxo-4-hydroxy-4-carboxy-5-) decarboxylase)

GO term: purine ribonucleoside catabolic process
The chemical reactions and pathways resulting in the breakdown of any purine ribonucleoside, a nucleoside in which purine base is linked to a ribose (beta-D-ribofuranose) molecule.
Identifier: GO:0046130
Synonyms: purine ribonucleoside breakdown; purine ribonucleoside catabolism; purine ribonucleoside degradation
Parent terms: is a purine nucleoside catabolic process; is a ribonucleoside catabolic process; is a purine ribonucleoside metabolic process
Child terms with annotated genes: inosine catabolic process (3); adenosine catabolic process (4); guanosine-containing compound catabolic process (1)
